# melanocyte apoptotic process

Organism: Canis lupus familiaris
Source: Gene Ontology annotations
Aspect: biological process
Evidence codes: IEA electronic annotation

Any apoptotic process in a melanocyte, the main structural component of the epidermis.

Genes annotated directly (1):
- FAP (fibroblast activation protein alpha): involved in, IEA

Identifier: GO:1902362
Parent terms: is a apoptotic process
